Drugs and their targets in the Therapeutic Target Database (DSigDB)
Organism: Homo sapiens

CHEMBL488348: inhibitor of FAAH
4-Nonylphenylboronic acid: inhibitor of FAAH
N-Arachidonylmaleimide: inhibitor of FAAH
OL-92: inhibitor of FAAH
LY2183240: inhibitor of FAAH
2-Fluorophenylboronic acid: inhibitor of FAAH
CHEMBL451443: inhibitor of FAAH
JNJ-1661010: inhibitor of FAAH
CHEMBL486494: inhibitor of FAAH
4-Nitrophenylboronic acid: inhibitor of FAAH
CHEMBL486037: inhibitor of FAAH
CHEMBL592772: inhibitor of FAAH
URB602: inhibitor of FAAH
CHEMBL575383: inhibitor of FAAH
CHEMBL599381: inhibitor of FAAH
CHEMBL380201: inhibitor of FAAH
4-Fluorophenylboronic acid: inhibitor of FAAH
98437-23-1: inhibitor of FAAH
CHEMBL446837: inhibitor of FAAH
CHEMBL77250: inhibitor of FAAH
CHEMBL487535: inhibitor of FAAH
CHEMBL599181: inhibitor of FAAH
3-Cyanophenylboronic acid: inhibitor of FAAH
CHEMBL598545: inhibitor of FAAH
Nicarbazin: inhibitor of FAAH
CHEMBL597445: inhibitor of FAAH
CHEMBL597064: inhibitor of FAAH
CHEMBL596877: inhibitor of FAAH
3-Biphenylboronic acid: inhibitor of FAAH
CHEMBL592771: inhibitor of FAAH
CHEMBL520360: inhibitor of FAAH
OL-135: inhibitor of FAAH
3-Methoxyphenylboronic acid: inhibitor of FAAH
3278-31-7: inhibitor of FAAH
2-arachidonoylglycerol: inhibitor of FAAH
Amperozide: inhibitor of FAAH
Methoxy arachidonyl fluorophosphonate: inhibitor of FAAH
2-Methoxyphenylboronic acid: inhibitor of FAAH
VER-24052: inhibitor of FAAH, CNR1
1-Octanesulfonyl fluoride: inhibitor of FAAH, CNR1
